Therapeutic Target Database, successful target

Drugs by highest clinical status
Approved: Aminolevulinic acid hci (inhibitor)
Phase 2: Porphobilinogen (inhibitor)
Investigative: Delta-Amino Valeric Acid (inhibitor); 4,7-Dioxosebacic Acid (inhibitor); Laevulinic Acid (inhibitor); 3-(2-Aminoethyl)-4-(Aminomethyl)Heptanedioic Acid (inhibitor); 5-Fluorolevulinic Acid (inhibitor); 4-Oxosebacic Acid (inhibitor); 5-hydroxyvaleric acid (inhibitor); S,S-(2-Hydroxyethyl)Thiocysteine (inhibitor); Formic Acid (inhibitor); 2-Sulfhydryl-Ethanol (inhibitor)

Function: Catalyzes an early step in the biosynthesis of tetrapyrroles. Binds two molecules of 5-aminolevulinate per subunit, each at a distinct site, and catalyzes their condensation to form porphobilinogen.
EC number: EC 4.2.1.24
Class: Alpha-carbonic anhydrase
Synonyms: Porphobilinogen synthase; Delta-aminolevulinate dehydratase; ALADH; ALAD
Gene: ALAD
Target: Delta-aminolevulinic acid dehydratase (ALAD)
